histone mRNA catabolic process
Macaca mulatta, Gene Ontology annotations

The chemical reactions and pathways resulting in the breakdown of histone messenger RNA (mRNA).

Identifier: GO:0071044
Parent terms: is a nuclear-transcribed mRNA catabolic process; is a histone mRNA metabolic process
Aspect: biological process
Evidence codes: IBA biological aspect of ancestor; IEA electronic annotation

Genes annotated directly (1):
- EXOSC10 (exosome component 10): involved in, IBA; IEA

Genes annotated directly: involved in, IEA (7):
ATM, DCP2, EXOSC4, MTPAP, TENT2, UPF1, XRN1
